microRNA set: hexokinase activity
Species: Homo sapiens
Database: miEAA, miRPathDB GO Molecular function mature

microRNAs (7):
hsa-miR-106b-3p, hsa-miR-1185-1-3p, hsa-miR-1185-2-3p, hsa-miR-1296-3p, hsa-miR-2110, hsa-miR-6072, hsa-miR-6891-3p
